GO term: positive regulation of L-lysine import across plasma membrane
Species: Rattus norvegicus
Database: Gene Ontology annotations
Description: Any process that activates or increases the frequency, rate or extent of L-lysine import into cell.
Identifier: GO:1905010
Synonyms: positive regulation of L-lysine import into cell; up regulation of L-lysine import into cell; up-regulation of L-lysine import into cell; upregulation of L-lysine import into cell
Parent terms: is a positive regulation of organic acid transport; is a positive regulation of transmembrane transport; is a positive regulation of amino acid transport; is a regulation of L-lysine import across plasma membrane
Regulates: positively regulates L-lysine import across plasma membrane
Aspect: biological process
Evidence codes: IDA direct assay

Genes annotated directly (1):
- Agt (angiotensinogen): involved in, IDA PMID:7499219
